neural crest cell delamination
Rattus norvegicus, Gene Ontology annotations

The negative regulation of cell adhesion process in which a neural crest cell physically separates from the rest of the neural tube.

Identifier: GO:0036032
Synonyms: neural crest cell emigration; neural crest cell individualization
Parent terms: is a delamination
Aspect: biological process
Evidence codes: ISO sequence orthology

Genes annotated directly (1):
- Specc1l (sperm antigen with calponin homology and coiled-coil domains 1-like): acts upstream of or within, ISO
